# Prolonged ST Segment (MP:0010570)

Organism: Mus musculus
Source: Enrichr library KOMP2 Mouse Phenotypes 2022
Set type: genes associated with a phenotype
Resource: https://www.mousephenotype.org/

Genes (15):
- Awat1 (acyl-CoA wax alcohol acyltransferase 1)
- Cap2 (cyclase associated actin cytoskeleton regulatory protein 2)
- Carf (calcium response factor)
- Fbn2 (fibrillin 2)
- Flywch2 (FLYWCH family member 2)
- Gatm (glycine amidinotransferase (L-arginine:glycine amidinotransferase))
- Iah1 (isoamyl acetate-hydrolyzing esterase 1 homolog)
- Klhl29 (kelch-like 29)
- Laptm4a (lysosomal-associated protein transmembrane 4A)
- Nadsyn1 (NAD synthetase 1)
- Rwdd3 (RWD domain containing 3)
- Scarb1 (scavenger receptor class B, member 1)
- Sh3tc1 (SH3 domain and tetratricopeptide repeats 1)
- Tmem60 (transmembrane protein 60)
- Wbp1l (WW domain binding protein 1 like)
